positive regulation of intracellular signal transduction (GO:1902533)
Drosophila melanogaster, FlyEnrichr library GO Biological Process 2018

Set type: genes annotated to a Gene Ontology biological process

Genes (68):
- Alk (Anaplastic lymphoma kinase)
- btl (breathless)
- Cad96Ca (Cadherin 96Ca)
- CG10702 (uncharacterized protein)
- CG3277 (uncharacterized protein)
- chico (chico)
- crb (crumbs)
- Csk (C-terminal Src kinase)
- CycG (Cyclin G)
- dnt (doughnut on 2)
- DopEcR (Dopamine/Ecdysteroid receptor)
- drk (downstream of receptor kinase)
- drl (derailed)
- Drl-2 (Derailed 2)
- ds (dachsous)
- ed (echinoid)
- Egfr (Epidermal growth factor receptor)
- Eph (Eph receptor tyrosine kinase)
- ex (expanded)
- Fbxl7 (F-box and leucine-rich repeat protein 7)
- ft (fat)
- Git (G protein-coupled receptor kinase interacting ArfGAP)
- Gprk2 (G protein-coupled receptor kinase 2)
- hppy (happyhour)
- htl (heartless)
- Ilp3 (Insulin-like peptide 3)
- InR (Insulin-like receptor)
- Ir64a (Ionotropic receptor 64a)
- Ir8a (Ionotropic receptor 8a)
- Ir92a (Ionotropic receptor 92a)
- jeb (jelly belly)
- kibra (kibra)
- Lamtor2 (Late endosomal/lysosomal adaptor, MAPK and MTOR activator 2)
- Lamtor3 (Late endosomal/lysosomal adaptor, MAPK and MTOR activator 3)
- Lamtor4 (Late endosomal/lysosomal adaptor, MAPK and MTOR activator 4)
- Lamtor5 (Late endosomal/lysosomal adaptor, MAPK and MTOR activator 5)
- Lnk (Lnk)
- Lpin (Lipin)
- Lst8 (Lst8)
- Mer (Merlin)
- mio (missing oocyte)
- Mos (Mos oncogene)
- Nf-YB (Nuclear factor Y-box B)
- Nox (NADPH oxidase)
- Nplp1 (Neuropeptide-like precursor 1)
- Nup44A (Nucleoporin at 44A)
- Pdk1 (Phosphoinositide-dependent kinase 1)
- Pez (Pez)
- Pi3K92E (Phosphatidylinositol 3-kinase 92E)
- Pvr (PDGF- and VEGF-receptor related)
- RagA-B (Ras-related GTP binding A/B)
- RagC-D (Ras-related GTP binding C/D)
- Ras85D (Ras oncogene at 85D)
- rictor (rapamycin-insensitive companion of Tor)
- RtGEF (Rho-type guanine nucleotide exchange factor)
- Schip1 (Schwannomin interacting protein 1)
- Sin1 (SAPK-interacting protein 1)
- sqa (spaghetti-squash activator)
- step (steppke)
- Tao (Tao)
- Tcs5 (Threonyl-carbamoyl synthesis 5)
- Tie (Tie-like receptor tyrosine kinase)
- mTor (mechanistic Target of rapamycin)
- tor (torso)
- TrpA1 (Transient receptor potential cation channel A1)
- Trpml (Transient receptor potential cation channel, mucolipin)
- Wdr24 (WD repeat domain 24)
- Wdr59 (WD repeat domain 59)
